GO term: THO complex
Organism: Macaca mulatta
Source: Gene Ontology annotations
Aspect: cellular component
Evidence codes: IBA biological aspect of ancestor; IEA electronic annotation
The THO complex is a nuclear complex that is required for transcription elongation through genes containing tandemly repeated DNA sequences. The THO complex is also part of the TREX (TRanscription EXport) complex that is involved in coupling transcription to export of mRNAs to the cytoplasm. In S. cerevisiae, it is composed of four subunits: Hpr1p, Tho2p, Thp1p, and Mft1p, while the human complex is composed of 7 subunits.
Identifier: GO:0000347
Parent terms: is a nuclear protein-containing complex
Child terms with annotated genes: THO complex part of transcription export complex (6)

Genes annotated directly (1):
- THOC6 (THO complex subunit 6): part of, IEA; IBA

Genes annotated directly: part of, IEA (4):
- THOC5 (THO complex subunit 5)
- THOC7 (THO complex subunit 7)
- THOC2 (THO complex subunit 2)
- THOC1 (THO complex subunit 1)

Further genes annotated to more specific terms (1):
- THOC3 (THO complex subunit 3)
